# ubiquitin/proteasome degradation pathway

Organism: Rattus norvegicus
Source: Rat Genome Database Pathway Ontology annotations
Evidence codes: IDA direct assay; IEA electronic annotation; IMP mutant phenotype; ISS sequence or structural similarity; TAS traceable author statement

The pathway for the ATP-dependent non-lysosomal proteolysis catalyzed by the 26S proteasome and for which ubiquitylation, the post-translational covalent conjugation of ubiquitin to target proteins is a key signal.

Genes annotated directly (9):
- Ube2i (ubiquitin-conjugating enzyme E2I): IMP PMID:9013644; IEA from KEGG
- Snca (synuclein alpha): ISS PMID:14556719
- Src (SRC proto-oncogene, non-receptor tyrosine kinase): IDA PMID:14985360
- Uba1y (ubiquitin-activating enzyme, Chr Y): TAS PMID:11882492
- Ube2g1 (ubiquitin-conjugating enzyme E2G 1): IDA PMID:10329663; IEA from KEGG
- Ube2n (ubiquitin-conjugating enzyme E2N): IMP PMID:11882492; IEA from KEGG
- Ube2d3 (ubiquitin-conjugating enzyme E2D 3): IDA PMID:7826319; IEA from KEGG
- Ube2d2b (ubiquitin-conjugating enzyme E2D 2B): IDA PMID:8754804; IEA from KEGG
- Ube2d2 (ubiquitin-conjugating enzyme E2D 2): IDA PMID:8754804; IEA from KEGG

Genes annotated directly: IEA from KEGG (165):
Psma2, Ube3a, Ube2h, Ube2e3, Ube2m, Herc4, Ubr5, Anapc4, Trip12, Traf6, Psmd12, Prkn, Keap1, Psma1, Psma6-ps1, Mdm2, Psmc1, Psmb10, Uba1, Psmb3l2, Fbxw8, Pias2, Psmd4, Aire, Ercc8,
Anapc13, Mgrn1, Prpf19, Cdc20, Cul4a, Mid1, Cul1, Ube4b, Fbxw11, Det1, Pias1, Psmb9, Fbxo4, Ube2ql1, Trim32, Cdc23, Rhobtb2, Ube2b, Cdc27, Socs1, Vhl, Cdc16, Psmd3, Ube2l3, Uba7,
Sae1, Itch, Psmb1, Psmb2, Psme4, Psmb6, Psmb5, Fzr1, Psmc5, Ube2q2, Psmd1, Ube2o, Ube2l6, Ube2j1, Psmc4, Herc1, Stub1, Cblb, Ube2z, Psmd2, Pias3, Psmd13, Btrc, Psmb3, Pias4,
Psma4, Anapc11, Syvn1, Ube2d1, Psmd7, Sem1, Ube3c, Map3k1, Cul3, Nhlrc1, Uba3, Uba6, Pomp, Cop1, Cul5, Cdc34, Psmc2, Ube3b, Psmf1, Nedd4, Ubox5, Herc2, Ube2q1, Psma3, Anapc5,
Anapc10, Psme3, Psma7, Psmd11, Rbx1, Klhl13, Ube2g2, Ube2q2l, Socs3, Pml, Ube2k, Siah1, Xiap, Ube2s, Wwp1, Cul2, Psmc6, Eloc, Elob, Klhl9, Ube2c, Psmd6, Ube2e2, Cbl, Wwp2,
Ube4a, Skp2, Ube2a, Ifng, Psmd14, Trim37, Cdc26, Ddb1, Uba2, Birc3, Rnf7, Psmb11, Psmd8, Anapc1, Anapc2, Fancl, Fbxo2, Ube2f, Psmc3, Herc3, Birc2, Psmb4, Birc6, Nedd4l, Ppil2,
Cul4b, Psme1, Smurf2, Psmb7, Brca1, Psma6, Skp1, Cblc, Ube2j2, Anapc7, Psma5, Psme2, Rhobtb1, Psmb8, Rchy1

Further genes annotated to more specific terms (3):
Nedd8, Nae1, Cul7

Identifier: PW:0000144
Parent terms: is a ubiquitin, ubiquitin-like/proteasome degradation pathway
Child terms with annotated genes: altered ubiquitin/proteasome degradation pathway (7); proteasome degradation pathway involving cullin-dependent ubiquitin ligases (11)
